Organism: Sus scrofa
Source: Gene Ontology annotations
Aspect: biological process
Evidence codes: IEA electronic annotation

Genes annotated directly: involved in, IEA (6):
PDE4A, PDE4B, PDE4C, PDE4D, PDE8A, PDE8B

GO term: cAMP catabolic process
The chemical reactions and pathways resulting in the breakdown of the nucleotide cAMP (cyclic AMP, adenosine 3',5'-cyclophosphate).
Identifier: GO:0006198
Synonyms: 3',5' cAMP catabolic process; 3',5' cAMP catabolism; 3',5'-cAMP catabolic process; 3',5'-cAMP catabolism; adenosine 3',5'-cyclophosphate catabolic process; adenosine 3',5'-cyclophosphate catabolism
Parent terms: is a purine ribonucleotide catabolic process; is a cyclic nucleotide catabolic process; is a cAMP metabolic process
